Compound: D-CCPENE
Species: Homo sapiens
Database: DGIdb

Targets (4):
- GRIN2B (glutamate ionotropic receptor NMDA type subunit 2B): inhibitor; GuideToPharmacology
- GRIN2C (glutamate ionotropic receptor NMDA type subunit 2C): inhibitor; GuideToPharmacology
- GRIN2A (glutamate ionotropic receptor NMDA type subunit 2A): inhibitor; GuideToPharmacology
- GRIN2D (glutamate ionotropic receptor NMDA type subunit 2D): inhibitor; GuideToPharmacology
